GO term: positive regulation of plasma cell differentiation
Species: Macaca mulatta
Database: Gene Ontology annotations
Description: Any process that activates or increases the frequency, rate or extent of plasma cell differentiation.
Identifier: GO:1900100
Synonyms: up regulation of plasma cell differentiation; up-regulation of plasma cell differentiation; upregulation of plasma cell differentiation
Parent terms: is a positive regulation of immune effector process; is a positive regulation of B cell differentiation; is a positive regulation of immune response; is a regulation of plasma cell differentiation
Regulates: positively regulates plasma cell differentiation
Aspect: biological process
Evidence codes: IEA electronic annotation

Genes annotated directly (2):
- DDRGK1 (DDRGK domain containing 1): involved in, IEA
- XBP1 (X-box binding protein 1): involved in, IEA
